Organism: Homo sapiens
Source: ChEA3 tissue library, retina
Content: genes co-expressed with the factor in samples of this tissue

Co-expressed genes (300):
ZNF260, ZNF607, ZNF491, ZNF404, ZNF253, ZNF329, ZFP30, ZNF763, ZNF112, C21orf91, ZNF230, ZNF24, ZNF211, ZNF136, ZNF180, ZNF227, MIS12, ZNF567, ZNF433, ZNF614, HMGN1, CH17-258A22.4, ZFP1, ZNF841, ZNF565,
TMEM170A, ZNF222, ZNF550, GOSR1, ZNF146, ZNF134, ZNF776, ZNF160, ZNF181, ZNF627, ZNF737, ZNF781, ZNF20, ZNF420, GDPD1, CEP95, RFPL3S, RNMT, ZNF30, AC006449.1, AC006449.2, ZNF570, ZNF175, ZNF569, ZNF417,
ZNF350, ZNF790, AC074141.3, TTC3, POLR3F, ZNF606, VEZF1, TRAPPC13P1, GABPA, LRRC37B, AC084219.2, CTC-523E23.10, SS18L1, RBM39, ZNF649, VN1R108P, ZNF816, NRIP1, RAB28P5, ZNF615, ZNF83, RHOT1, COIL, CRYZL1, ZNF304,
ELP2, HSDL1, ZNF708, RP11-724O16.1, AC000041.8, POLI, OFD1, PAXBP1, MORC3, CARD8, ZNF23, MMD, ZNF558, PAFAH1B1, PCMTD2, ZNF700, CTC-523E23.9, ZIK1, ZNF555, ARMCX5, ZNF334, ZNF529, SYNRG, ZNF326, ZNF302,
ZNF443, PRPSAP2, ZNF610, NUDT21, TARS3, C17orf75, LTN1, ZNF45, DPY19L3, ZNF616, AMZ2P1, ZNF551, RSPH14, ZNF397, UBA2, ZNF137P, SPIN3, ZMAT1, TMSB4XP6, DDX5, ZNF507, RAB39B, PSIP1, RBBP6, COX8C,
CCNI, RP11-540B6.3, CASC3, AF196972.4, ZNF154, IKZF5, ZNF182, FAM217B, SPAG9, CECR2, UBXN4, NLK, SCML2P2, ZNF699, ODAD4, RPGR, RP5-981L23.2, RP11-242D8.2, RP4-669P10.19, EPX, SMIM17, GSE1, RP11-255H23.2, ZNF846, LLNLF-187D8.1,
TM2D3, PIAS1, ZSWIM3, SON, CRNKL1, VN1R1, TAF7, WSB1, ZNF671, GPRASP3, CBX1, LSM14A, ZNF337, EIF4A2, HNRNPH3, LL22NC03-80A10.6, RBBP9, PIK3R1, INTS6L, GOLGA6L9, CBFA2T2, ST13, TLK2, ZNF587, CETN3,
MSL1, ZNF547, VN1R107P, ZFP14, ZNF419, TCP10L3, ZCCHC18, DDX17, ADNP, SKA2, PAPOLA, KDM6A, METTL16, RIOK3, AC006486.9, RP11-835E18.4, RYBP, SERINC1, CDKN2AIP, ZNF266, AZIN1, STAG2, RPL21P3, RANP4, TAF9B,
ZNF770, ARL2-SNX15, ARMCX1, NR1D2, ZNF274, H3-3B, ZNF823, CCP110, CCDC117, BRWD3, NPEPPS, PRKAR2B, ZNF382, MBTD1, ZNF664, TTLL9, PJA2, MAGOH2P, BMI1, RBMX, NPIPA7, ZNF780B, UBXN7, RP11-266L9.6, IREB2,
SRSF6, VDAC3P1, ZNF254, AC006116.22, ZNF223, ZNF738, RRN3P1, DYRK1A, JMY, HNRNPA3, ZNF682, PKNOX1, YJEFN3, ZNF711, RTL5, RNASEH1P1, TCEAL7, ZNF418, CRKL, ZNF833P, ZNF577, USP16, RCHY1, SMAD4, ZNF582,
TIGD7, LAMTOR3, ZFP90, AC024937.4, ZNF709, SCML2, ZNF14, ZSCAN29, ZNF77, ZNF599, MAP2K4, SUGP2, ZNF155, RPRD1A, HNRNPC, YPEL1, RAB2B, ZNF415, MINDY2, TFAMP1, ZNF792, PDC, NEXMIF, RP11-141C7.3, ZNF778,
ZNF234, ZBTB26, MTNAP1, CCNG2, SCARB2, ZNF586, ZIC3, PRKAB2, ZBTB6, LRCH2, BEX4, FBXO11, ZNF43, SLC25A36, GOLGA6L4, RP11-521C10.1, ANP32A, FAN1, DLG3, APPBP2, TSLIG3B, NREP, YTHDC1, ZBTB33, C19orf18

Transcription factor: ZNF461 (zinc finger protein 461)
